Gene list: HP_SPARSE_MEDIAL_EYEBROW
Species: Homo sapiens
Database: MSigDB 2026.2.Hs, Human Phenotype Ontology
Description: Sparse medial eyebrow. Decreased density/number and/or decreased diameter of medial eyebrow hairs. []
Exact source: HP:0025325

Members (7):
CACHD1, KAT6A, NUP188, RNU2-2, SIAH1, SMARCA2, TCF4
